# body fluid secretion

Organism: Homo sapiens
Source: Gene Ontology annotations
Aspect: biological process
Evidence codes: TAS traceable author statement

The controlled release of a fluid by a cell or tissue in an animal.

Genes annotated directly (4):
- GUCA1B (guanylate cyclase activator 1B): involved in, TAS PMID:1327879
- NPPB (natriuretic peptide B): involved in, TAS PMID:14960748
- NPR1 (natriuretic peptide receptor 1): involved in, TAS PMID:14960748
- VIP (vasoactive intestinal peptide): involved in, TAS PMID:4035357

Further genes annotated to more specific terms (39):
AGR2 ANO1 APLN AQP1 AQP5 CAD CDO1 CEL CHRM1 CHRM3 COPA CSN2 CSN3 ERBB4 FGF10 FOXB1 GPAT4 HTR4 LACRT MT-CO2 MTX1 MUC2 NCOA1 NCOR2 OXTR
PPARA PRICKLE1 PRLR SCT SLC22A4 SLC29A1 SLC4A9 SRC STATH TRAF3IP2 UPRT VAMP8 VEGFA ZBTB7B

Identifier: GO:0007589
Parent terms: is a secretion; is a regulation of body fluid levels
Child terms with annotated genes: lactation (21); pancreatic juice secretion (5); cerebrospinal fluid secretion (1); saliva secretion (4); milk ejection reflex (1); tear secretion (3); mucus secretion (6)
